Speothos venaticus: curated Gene Ontology annotations
Source: UniProt-GOA
Evidence codes: ISS sequence or structural similarity

cytochrome-c oxidase activity (molecular function, GO:0004129)
- MT-CO2 (Cytochrome c oxidase subunit 2): enables, ISS; contributes to, ISS

mitochondrial inner membrane (cellular component, GO:0005743)
- MT-CO2: located in, ISS

respiratory chain complex IV (cellular component, GO:0045277)
- MT-CO2: part of, ISS
